ZFPL1 (Homo sapiens): relations recorded in curated interaction databases

ZFPL1 interacts with A2ML1 (BioGRID) [PMID 33961781]; ABCC1 (BioGRID) [PMID 34079125]; ABCD3 (BioGRID) [PMID 34079125]; ABI1 (BioGRID) [PMID 34079125]; ACBD3 (BioGRID) [PMID 34079125]; ACBD5 (IntAct/BioGRID) [PMID 28514442, 33961781, 34079125]; ADD1 (BioGRID) [PMID 34079125]; ADD2 (BioGRID) [PMID 34079125]; ADD3 (BioGRID) [PMID 34079125]; ADGRL2 (BioGRID) [PMID 34079125]; AFG3L2 (BioGRID) [PMID 34079125]; AGFG1 (BioGRID) [PMID 34079125]; AHCYL1 (BioGRID) [PMID 34079125]; AHNAK2 (IntAct/BioGRID) [PMID 32296183]; AKAP1 (BioGRID) [PMID 34079125]; AKAP12 (BioGRID) [PMID 34079125]; AKAP5 (BioGRID) [PMID 34079125]; ALDH3A2 (BioGRID) [PMID 34079125]; AMHR2 (BioGRID) [PMID 33961781]; ANK3 (BioGRID) [PMID 34079125]; ANKLE2 (BioGRID) [PMID 34079125]; ANKRD26 (BioGRID) [PMID 34079125]; AP4E1 (BioGRID) [PMID 34079125]; APBB1 (BioGRID) [PMID 34079125]; APC (BioGRID) [PMID 34079125].
ZFPL1 interacts with ARCN1 (BioGRID) [PMID 34079125]; ARF1 (BioGRID) [PMID 34079125]; ARFGAP2 (BioGRID) [PMID 34079125]; ARFGAP3 (BioGRID) [PMID 34079125]; ARFGEF2 (BioGRID) [PMID 34079125]; ARFIP1 (BioGRID) [PMID 34079125]; ARFIP2 (BioGRID) [PMID 34079125]; ARHGAP1 (BioGRID) [PMID 34079125]; ARHGAP21 (BioGRID) [PMID 34079125]; ARL13B (BioGRID) [PMID 34079125]; ATP12A (BioGRID) [PMID 33961781]; ATP13A3 (BioGRID) [PMID 34079125]; ATP1A1 (BioGRID) [PMID 34079125]; ATP2A3 (BioGRID) [PMID 33961781]; ATP2B1 (BioGRID) [PMID 34079125]; ATP5MF (IntAct/BioGRID/HPRD) [PMID 16169070]; BAIAP2 (BioGRID) [PMID 34079125]; BASP1 (BioGRID) [PMID 34079125]; BET1 (IntAct/BioGRID) [PMID 29568061, 34079125]; BET1L (BioGRID) [PMID 34079125]; BIK (IntAct/BioGRID) [PMID 32296183]; BRAF (BioGRID) [PMID 34079125]; BSDC1 (BioGRID) [PMID 34079125]; BSG (BioGRID) [PMID 34079125]; BSND (IntAct/BioGRID) [PMID 32296183].
ZFPL1 interacts with BZW2 (IntAct/BioGRID) [PMID 28514442, 33961781]; C2CD2L (BioGRID) [PMID 34079125]; C3AR1 (IntAct/BioGRID) [PMID 28514442, 33961781]; CACHD1 (BioGRID) [PMID 34079125]; CALML3 (BioGRID) [PMID 33961781]; CANX (BioGRID) [PMID 34079125]; CASKIN2 (BioGRID) [PMID 34079125]; CAV1 (BioGRID) [PMID 34079125]; CBARP (BioGRID) [PMID 34079125]; CCDC47 (BioGRID) [PMID 34079125]; CCDC8 (BioGRID) [PMID 34079125]; CCDC88A (BioGRID) [PMID 34079125]; CD3E (IntAct/BioGRID) [PMID 32296183]; CD99 (BioGRID) [PMID 34079125]; CDC42BPA (BioGRID) [PMID 34079125]; CDC42EP1 (BioGRID) [PMID 34079125]; CDCA3 (BioGRID) [PMID 34079125]; CEMIP2 (BioGRID) [PMID 34079125]; CEP89 (BioGRID) [PMID 34079125]; CFTR (IntAct) [PMID 36012204]; CGRRF1 (IntAct/BioGRID) [PMID 32296183]; CHMP7 (BioGRID) [PMID 34079125]; CHRNA4 (BioGRID) [PMID 33961781]; CLEC10A (IntAct/BioGRID) [PMID 32296183]; CLEC7A (IntAct/BioGRID) [PMID 32296183].
ZFPL1 interacts with COG1 (BioGRID) [PMID 34079125]; COG2 (BioGRID) [PMID 34079125]; COG3 (BioGRID) [PMID 34079125]; COG4 (BioGRID) [PMID 34079125]; COG5 (BioGRID) [PMID 34079125]; COPA (BioGRID) [PMID 34079125]; COPB1 (BioGRID) [PMID 34079125]; COPB2 (BioGRID) [PMID 34079125]; COPG1 (BioGRID) [PMID 34079125]; COPG2 (BioGRID) [PMID 34079125]; CPD (BioGRID) [PMID 34079125]; CPLX4 (IntAct/BioGRID) [PMID 32296183]; CPNE8 (BioGRID) [PMID 34079125]; CREB3L1 (IntAct/BioGRID) [PMID 32296183]; CTNNAL1 (BioGRID) [PMID 34079125]; CTNND1 (BioGRID) [PMID 34079125]; CUX1 (BioGRID) [PMID 34079125]; CXADR (BioGRID) [PMID 34079125]; CXCR4 (BioGRID) [PMID 33961781]; CYBRD1 (IntAct/BioGRID) [PMID 32296183]; DEPDC1B (BioGRID) [PMID 34079125]; DISC1 (IntAct/BioGRID) [PMID 29961565]; DLG1 (BioGRID) [PMID 34079125]; DLG5 (BioGRID) [PMID 34079125]; DNM1L (BioGRID) [PMID 34079125].
ZFPL1 interacts with DSC2 (BioGRID) [PMID 34079125]; DSC3 (BioGRID) [PMID 34079125]; DSG2 (BioGRID) [PMID 34079125]; DST (BioGRID) [PMID 34079125]; DTNA (BioGRID) [PMID 34079125]; E2F1 (BIND) [PMID 12808131]; EBAG9 (BioGRID) [PMID 34079125]; EBP (IntAct/BioGRID) [PMID 32296183]; EFNB1 (BioGRID) [PMID 34079125]; EFNB2 (BioGRID) [PMID 34079125]; EFR3A (BioGRID) [PMID 34079125]; EFR3B (BioGRID) [PMID 34079125]; EGFR (BioGRID) [PMID 34079125]; EGLN3 (BioGRID) [PMID 26972000]; EHBP1 (BioGRID) [PMID 34079125]; ELOVL4 (IntAct/BioGRID) [PMID 32296183]; EPB41L1 (BioGRID) [PMID 34079125]; EPB41L2 (BioGRID) [PMID 34079125]; EPB41L3 (BioGRID) [PMID 34079125]; EPB41L5 (BioGRID) [PMID 34079125]; EPHA2 (BioGRID) [PMID 34079125]; ERBIN (BioGRID) [PMID 34079125]; ERGIC2 (IntAct/BioGRID) [PMID 28514442, 33961781, 34079125]; ERGIC3 (IntAct/BioGRID) [PMID 28514442, 32296183, 33961781]; ESR2 (BioGRID) [PMID 29509190].
ZFPL1 interacts with ESYT2 (BioGRID) [PMID 34079125]; EXD2 (BioGRID) [PMID 34079125]; EXOC3 (BioGRID) [PMID 34079125]; FAF1 (BioGRID) [PMID 28443643]; FAM131B (BioGRID) [PMID 34079125]; FAM135A (BioGRID) [PMID 34079125]; FAM170A (BioGRID) [PMID 33961781]; FAM171A1 (BioGRID) [PMID 34079125]; FAM171A2 (BioGRID) [PMID 34079125]; FAM171B (BioGRID) [PMID 34079125]; FAM209A (IntAct/BioGRID) [PMID 32296183]; FAM219A (BioGRID) [PMID 34079125]; FAM83B (BioGRID) [PMID 34079125]; FAM91A1 (BioGRID) [PMID 34079125]; FARP1 (BioGRID) [PMID 34079125]; FATE1 (IntAct/BioGRID) [PMID 32296183]; FCHO2 (BioGRID) [PMID 34079125]; FERMT2 (BioGRID) [PMID 34079125]; FKBP7 (IntAct/BioGRID) [PMID 32296183]; FKBP8 (IntAct/BioGRID) [PMID 32296183]; FLOT2 (BioGRID) [PMID 34079125]; FLVCR1 (BioGRID) [PMID 34079125]; FNDC9 (IntAct/BioGRID) [PMID 32296183]; FOXA1 (BioGRID) [PMID 30572598]; FRMD3 (IntAct/BioGRID) [PMID 32296183].
ZFPL1 interacts with FRS2 (BioGRID) [PMID 34079125]; GAB1 (BioGRID) [PMID 34079125]; GBF1 (BioGRID) [PMID 34079125]; GCC1 (BioGRID) [PMID 34079125]; GCC2 (BioGRID) [PMID 34079125]; GGA3 (BioGRID) [PMID 34079125]; GJA1 (BioGRID) [PMID 34079125]; GJD3 (BioGRID) [PMID 34079125]; GOLGA2 (BioGRID) [PMID 28447717, 34079125]; GOLGA3 (BioGRID) [PMID 34079125]; GOLGA4 (BioGRID) [PMID 34079125]; GOLGA5 (BioGRID) [PMID 34079125]; GOLGB1 (BioGRID) [PMID 34079125]; GOPC (BioGRID) [PMID 34079125]; GORAB (IntAct/BioGRID) [PMID 32296183]; GORASP2 (BioGRID) [PMID 34079125]; GOSR1 (BioGRID) [PMID 34079125]; GPC3 (BioGRID) [PMID 33961781]; GPR42 (IntAct/BioGRID) [PMID 32296183]; GPRIN1 (BioGRID) [PMID 34079125]; H2AP (BioGRID) [PMID 33961781]; HDAC10 (IntAct/BioGRID) [PMID 28514442, 33961781]; HGS (BioGRID) [PMID 34079125]; HIBADH (IntAct/BioGRID) [PMID 32296183]; HLA-A (BioGRID) [PMID 34079125].
ZFPL1 interacts with HPN (BioGRID) [PMID 33961781]; HRAS (IntAct/BioGRID) [PMID 30194290]; HSPA8 (BioGRID) [PMID 32687490]; IGF2R (BioGRID) [PMID 34079125]; IRS4 (BioGRID) [PMID 34079125]; ITGB1 (BioGRID) [PMID 34079125]; ITM2B (BioGRID) [PMID 34079125]; ITM2C (BioGRID) [PMID 34079125]; ITSN1 (BioGRID) [PMID 34079125]; IVL (BioGRID) [PMID 33961781]; JAG2 (BioGRID) [PMID 34079125]; JPH1 (BioGRID) [PMID 34079125]; JUP (BioGRID) [PMID 34079125]; KASH5 (IntAct/BioGRID) [PMID 32296183]; KCNB2 (BioGRID) [PMID 34079125]; KIAA1549 (BioGRID) [PMID 34079125]; KIDINS220 (BioGRID) [PMID 34079125]; KIRREL1 (BioGRID) [PMID 34079125]; KLRC1 (IntAct/BioGRID) [PMID 32296183]; KRAS (IntAct/BioGRID) [PMID 30194290]; LAMP1 (IntAct/BioGRID) [PMID 26344197, 29568061]; LAMP2 (BioGRID) [PMID 34079125]; LCN2 (BioGRID) [PMID 33961781]; LDLRAD1 (IntAct/BioGRID) [PMID 32296183]; LEMD3 (BioGRID) [PMID 34079125].
ZFPL1 interacts with LEUTX (IntAct/BioGRID) [PMID 32296183]; LIME1 (IntAct/BioGRID) [PMID 32296183]; LINC00839 (BioGRID) [PMID 30631154]; LLGL1 (BioGRID) [PMID 34079125]; LMAN1 (BioGRID) [PMID 34079125]; LMBR1L (BioGRID) [PMID 31073040]; LMNB1 (BioGRID) [PMID 34079125]; LMTK2 (BioGRID) [PMID 34079125]; LNPEP (BioGRID) [PMID 34079125]; LRBA (BioGRID) [PMID 34079125]; LSR (BioGRID) [PMID 34079125]; LZTS2 (BioGRID) [PMID 34079125]; MAP4K4 (BioGRID) [PMID 34079125]; MARK2 (BioGRID) [PMID 34079125]; MARK3 (BioGRID) [PMID 34079125]; MARVELD2 (BioGRID) [PMID 34079125]; MAS1 (IntAct/BioGRID) [PMID 28514442, 33961781]; MAVS (BioGRID) [PMID 34079125]; MAX (BIND) [PMID 12808131]; MB21D2 (BioGRID) [PMID 34079125]; MFF (IntAct/BioGRID) [PMID 32296183]; MFSD14B (IntAct/BioGRID) [PMID 32296183]; MGST3 (IntAct/BioGRID) [PMID 32296183]; MICALL1 (BioGRID) [PMID 34079125]; MIP (IntAct/BioGRID) [PMID 32296183].
ZFPL1 interacts with MON2 (BioGRID) [PMID 34079125]; MPP7 (BioGRID) [PMID 34079125]; MRM3 (IntAct/BioGRID) [PMID 32296183]; MRPS18B (IntAct/BioGRID) [PMID 32296183]; MS4A3 (IntAct/BioGRID) [PMID 32296183]; MTERF3 (IntAct/BioGRID) [PMID 32296183]; MTMR4 (BioGRID) [PMID 34079125]; MTMR6 (BioGRID) [PMID 34079125]; MYC (BIND) [PMID 12808131]; MYO1B (BioGRID) [PMID 34079125]; NBEA (BioGRID) [PMID 34079125]; NDRG1 (BioGRID) [PMID 34079125]; NECTIN2 (BioGRID) [PMID 34079125]; NEO1 (BioGRID) [PMID 34079125]; NF2 (BioGRID) [PMID 34079125]; NIBAN2 (BioGRID) [PMID 34079125]; NIPAL1 (BioGRID) [PMID 33961781]; NOTCH1 (BioGRID) [PMID 34079125]; NOTCH2 (BioGRID) [PMID 34079125]; NRAS (IntAct/BioGRID) [PMID 30194290]; NUMB (BioGRID) [PMID 34079125]; NUMBL (BioGRID) [PMID 34079125]; OCIAD1 (BioGRID) [PMID 34079125]; OCLN (BioGRID) [PMID 34079125]; OCRL (BioGRID) [PMID 34079125].
ZFPL1 interacts with OSBPL2 (IntAct/BioGRID) [PMID 28514442, 33961781]; OSBPL3 (IntAct/BioGRID) [PMID 28514442, 33961781]; OSBPL6 (IntAct/BioGRID) [PMID 28514442, 33961781]; OSBPL8 (BioGRID) [PMID 34079125]; OTULINL (BioGRID) [PMID 31056421]; PAK4 (BioGRID) [PMID 34079125]; PALM (BioGRID) [PMID 34079125]; PALM2AKAP2 (BioGRID) [PMID 34079125]; PARD3 (BioGRID) [PMID 34079125]; PBXIP1 (BioGRID) [PMID 33961781]; PCDH7 (BioGRID) [PMID 34079125]; PDXDC1 (BioGRID) [PMID 34079125]; PEAK1 (BioGRID) [PMID 34079125]; PEX14 (BioGRID) [PMID 34079125]; PEX19 (BioGRID) [PMID 34079125]; PGRMC2 (IntAct/BioGRID) [PMID 32296183]; PHACTR4 (BioGRID) [PMID 34079125]; PI4KA (BioGRID) [PMID 34079125]; PI4KB (BioGRID) [PMID 34079125]; PICALM (BioGRID) [PMID 34079125]; PIK3C3 (BioGRID) [PMID 34079125]; PITPNM3 (BioGRID) [PMID 33961781]; PKHD1 (BioGRID) [PMID 34079125]; PKP2 (BioGRID) [PMID 34079125]; PKP4 (BioGRID) [PMID 34079125].
ZFPL1 interacts with PLAC9 (BioGRID) [PMID 33961781]; PLCH1 (BioGRID) [PMID 34079125]; PLEKHA1 (BioGRID) [PMID 34079125]; PLEKHA5 (BioGRID) [PMID 34079125]; PLEKHA7 (BioGRID) [PMID 34079125]; PLEKHO1 (IntAct/BioGRID) [PMID 32296183]; PPFIA1 (BioGRID) [PMID 34079125]; PPFIBP1 (BioGRID) [PMID 34079125]; PPP1R13B (BioGRID) [PMID 34079125]; PPP2R5A (BioGRID) [PMID 33961781]; PPP2R5B (BioGRID) [PMID 33961781]; PPP2R5E (IntAct/BioGRID) [PMID 28514442, 33961781]; PRKN (BioGRID) [PMID 35256949]; PRRT4 (BioGRID) [PMID 34079125]; PSD3 (BioGRID) [PMID 34079125]; PTPN1 (BioGRID) [PMID 34079125]; PTPN13 (BioGRID) [PMID 34079125]; PTPN14 (BioGRID) [PMID 34079125]; PVR (IntAct/BioGRID) [PMID 32296183]; RAB11FIP1 (BioGRID) [PMID 34079125]; RAB11FIP5 (BioGRID) [PMID 34079125]; RAB2A (BioGRID) [PMID 34079125]; RAB5C (BioGRID) [PMID 34079125]; RABL3 (BioGRID) [PMID 34079125]; RAI14 (BioGRID) [PMID 34079125].
ZFPL1 interacts with RANBP6 (IntAct/BioGRID) [PMID 28514442, 33961781]; RASAL2 (BioGRID) [PMID 34079125]; RELL1 (BioGRID) [PMID 34079125]; RELL2 (IntAct/BioGRID) [PMID 32296183]; RHBDD2 (BioGRID) [PMID 34079125]; RIC1 (BioGRID) [PMID 34079125]; RIGI (BioGRID) [PMID 32513696]; RNF4 (BioGRID) [PMID 29180619]; ROBO1 (BioGRID) [PMID 34079125]; ROR2 (BioGRID) [PMID 34079125]; RPS27A (BioGRID) [PMID 34079125]; S100A7A (BioGRID) [PMID 33961781]; SAAL1 (BioGRID) [PMID 33961781]; SCAMP1 (BioGRID) [PMID 34079125]; SCAMP3 (BioGRID) [PMID 34079125]; SCFD1 (BioGRID) [PMID 34079125]; SCN3B (IntAct/BioGRID) [PMID 32296183]; SCRIB (BioGRID) [PMID 34079125]; SCYL1 (BioGRID) [PMID 34079125]; SCYL2 (BioGRID) [PMID 34079125]; SCYL3 (BioGRID) [PMID 33961781, 34079125]; SEC16A (BioGRID) [PMID 34079125]; SEC23IP (BioGRID) [PMID 34079125]; SEC24A (BioGRID) [PMID 34079125]; SEC24B (BioGRID) [PMID 34079125].
ZFPL1 interacts with SEC31A (BioGRID) [PMID 34079125]; SEPTIN7 (BioGRID) [PMID 34079125]; SERPINB3 (BioGRID) [PMID 33961781]; SERPINB4 (BioGRID) [PMID 33961781]; SFT2D3 (BioGRID) [PMID 34079125]; SGMS2 (IntAct/BioGRID) [PMID 32296183]; SHISAL1 (IntAct/BioGRID) [PMID 32296183]; SKP2 (BioGRID) [PMID 34237211]; SLC10A6 (IntAct/BioGRID) [PMID 32296183]; SLC12A2 (BioGRID) [PMID 34079125]; SLC12A7 (BioGRID) [PMID 34079125]; SLC19A1 (BioGRID) [PMID 34079125]; SLC19A3 (IntAct/BioGRID) [PMID 32296183]; SLC1A5 (BioGRID) [PMID 34079125]; SLC20A1 (BioGRID) [PMID 34079125]; SLC20A2 (BioGRID) [PMID 34079125]; SLC22A15 (BioGRID) [PMID 33961781]; SLC29A1 (BioGRID) [PMID 34079125]; SLC30A1 (BioGRID) [PMID 34079125]; SLC30A5 (BioGRID) [PMID 34079125]; SLC30A6 (BioGRID) [PMID 34079125]; SLC33A1 (BioGRID) [PMID 34079125]; SLC38A1 (BioGRID) [PMID 34079125]; SLC38A2 (BioGRID) [PMID 34079125]; SLC39A10 (BioGRID) [PMID 34079125].
ZFPL1 interacts with SLC39A12 (IntAct/BioGRID) [PMID 28514442, 33961781]; SLC39A14 (BioGRID) [PMID 34079125]; SLC39A4 (IntAct/BioGRID) [PMID 26186194, 28514442, 33961781]; SLC39A6 (BioGRID) [PMID 34079125]; SLC3A2 (BioGRID) [PMID 34079125]; SLC4A2 (BioGRID) [PMID 34079125]; SLC4A7 (BioGRID) [PMID 34079125]; SLC6A15 (BioGRID) [PMID 34079125]; SLC6A8 (BioGRID) [PMID 34079125]; SLC7A14 (IntAct/BioGRID) [PMID 32296183]; SLC7A2 (BioGRID) [PMID 34079125]; SLC7A5 (BioGRID) [PMID 34079125]; SLC9A1 (BioGRID) [PMID 34079125]; SMCR8 (BioGRID) [PMID 34079125]; SMIM3 (IntAct/BioGRID) [PMID 32296183]; SMPD4 (BioGRID) [PMID 34079125]; SNAP23 (BioGRID) [PMID 34079125]; SNAP29 (BioGRID) [PMID 34079125]; SNAP47 (BioGRID) [PMID 34079125]; SNX6 (BioGRID) [PMID 34079125]; SPAG9 (IntAct/BioGRID) [PMID 28514442]; SPECC1 (BioGRID) [PMID 34079125]; SPRY4 (BioGRID) [PMID 34079125]; SPTAN1 (BioGRID) [PMID 34079125]; SPTBN1 (BioGRID) [PMID 34079125].
ZFPL1 interacts with SPTBN2 (BioGRID) [PMID 34079125]; SSMEM1 (IntAct/BioGRID) [PMID 32296183]; STAM (BioGRID) [PMID 34079125]; STAM2 (BioGRID) [PMID 34079125]; STEAP3 (BioGRID) [PMID 34079125]; STOM (BioGRID) [PMID 34079125]; STX1A (IntAct/BioGRID) [PMID 32296183]; STX2 (IntAct/BioGRID) [PMID 32296183]; STX4 (IntAct/BioGRID) [PMID 32296183]; STX5 (BioGRID) [PMID 34079125]; STX7 (BioGRID) [PMID 34079125]; STXBP3 (BioGRID) [PMID 34079125]; SYAP1 (IntAct/BioGRID) [PMID 32296183, 34079125]; SYNE4 (IntAct/BioGRID) [PMID 26186194, 28514442, 33961781]; SYT1 (IntAct/BioGRID) [PMID 32296183]; TACC1 (BioGRID) [PMID 34079125]; TAF1 (BIND) [PMID 12808131]; TBC1D10B (BioGRID) [PMID 34079125]; TBC1D22B (BioGRID) [PMID 34079125]; TEX29 (IntAct/BioGRID) [PMID 32296183]; TFRC (BioGRID) [PMID 34079125]; TGOLN2 (IntAct/BioGRID) [PMID 29568061]; TIAM1 (BioGRID) [PMID 34079125]; TJAP1 (BioGRID) [PMID 34079125]; TM4SF19 (IntAct/BioGRID) [PMID 32296183].
ZFPL1 interacts with TM9SF3 (BioGRID) [PMID 34079125]; TMEM106C (IntAct/BioGRID) [PMID 32296183]; TMEM115 (BioGRID) [PMID 34079125]; TMEM139 (IntAct/BioGRID) [PMID 32296183]; TMEM14B (IntAct/BioGRID) [PMID 32296183]; TMEM230 (BioGRID) [PMID 34079125]; TMEM237 (IntAct/BioGRID) [PMID 32296183]; TMEM31 (BioGRID) [PMID 32296183]; TMEM51 (BioGRID) [PMID 34079125]; TMEM87A (BioGRID) [PMID 34079125]; TMF1 (BioGRID) [PMID 34079125]; TMPRSS11B (IntAct/BioGRID) [PMID 28514442]; TMPRSS2 (IntAct/BioGRID) [PMID 32296183]; TNKS1BP1 (BioGRID) [PMID 34079125]; TPD52L2 (BioGRID) [PMID 34079125]; TRDN (IntAct/BioGRID) [PMID 28514442, 33961781]; TRIM67 (BioGRID) [PMID 36215168]; TRIO (BioGRID) [PMID 34079125]; TRIP11 (BioGRID) [PMID 34079125]; TSPAN1 (BioGRID) [PMID 33961781]; TSTD2 (IntAct/BioGRID) [PMID 32296183]; TULP3 (BioGRID) [PMID 34079125]; UBA52 (BioGRID) [PMID 34079125]; UBB (BioGRID) [PMID 34079125]; UBC (BioGRID) [PMID 34079125].
ZFPL1 interacts with UBIAD1 (BioGRID) [PMID 34079125]; UNC5B (BioGRID) [PMID 34079125]; USO1 (BioGRID) [PMID 34079125]; USP6NL (BioGRID) [PMID 34079125]; UTRN (BioGRID) [PMID 34079125]; VAMP2 (BioGRID) [PMID 34079125]; VAMP3 (BioGRID) [PMID 34079125]; VAMP4 (BioGRID) [PMID 34079125]; VANGL1 (BioGRID) [PMID 34079125]; VANGL2 (BioGRID) [PMID 34079125]; VAPA (IntAct/BioGRID) [PMID 26496610, 28514442, 33961781, 34079125]; VAPB (BioGRID) [PMID 34079125]; VPS13B (BioGRID) [PMID 34079125]; VPS13D (BioGRID) [PMID 34079125]; VPS45 (BioGRID) [PMID 34079125]; VPS51 (BioGRID) [PMID 34079125]; VPS54 (BioGRID) [PMID 34079125]; WASF2 (BioGRID) [PMID 34079125]; WDR6 (BioGRID) [PMID 34079125]; XPR1 (BioGRID) [PMID 34079125]; YES1 (BioGRID) [PMID 34079125]; YKT6 (BioGRID) [PMID 34079125]; ZC3HAV1 (BioGRID) [PMID 34079125]; ZDHHC5 (BioGRID) [PMID 34079125]; ZRANB1 (BioGRID) [PMID 35944360].